Organism: Mus musculus
Source: Mouse Genome Informatics, Mammalian Phenotype annotations of single-gene genotypes

Genes whose perturbation gives this phenotype (13):
- Cdo1 (cysteine dioxygenase 1, cytosolic): Cdo1<tm1.1Mhst>/Cdo1<tm1.1Mhst> PMID:21693692
- Wfdc2 (WAP four-disulfide core domain 2): Wfdc2<em1Fcw>/Wfdc2<em1Fcw> PMID:31780266
- Tfap2b (transcription factor AP-2 beta): Tfap2b<tm1Rbu>/Tfap2b<tm1Rbu> PMID:21829553
- Cela1 (chymotrypsin-like elastase family, member 1): Cela1<em1Rjv>/Cela1<em1Rjv> PMID:29420065
- Ptpn6 (protein tyrosine phosphatase, non-receptor type 6): Ptpn6<me>/Ptpn6<me> PMID:11745639
- Rarb (retinoic acid receptor, beta): Rarb<tm1Vgi>/Rarb<tm1Vgi> PMID:15635054
- Lpo (lactoperoxidase): Lpo<em1Zlu>/Lpo<em1Zlu> PMID:34127712
- Ada (adenosine deaminase): Ada<tm1Mw>/Ada<tm1Mw> PMID:23855769
- Cldn18 (claudin 18): Cldn18<tm1(KOMP)Vlcg>/Cldn18<tm1(KOMP)Vlcg> PMID:24787463
- Stk40 (serine/threonine kinase 40): Stk40<tm1Nju>/Stk40<tm1Nju> PMID:23293024
- B4galt1 (UDP-Gal:betaGlcNAc beta 1,4- galactosyltransferase, polypeptide 1): B4galt1<tm1Shur>/B4galt1<tm1Shur> PMID:9013935
- Pikfyve (phosphoinositide kinase, FYVE type zinc finger containing): Pikfyve<Gt(AT0926)Wtsi>/Pikfyve<Gt(AT0926)Wtsi> PMID:23047693
- Ltbp4 (latent transforming growth factor beta binding protein 4): Ltbp4<Gt(U3Cre)1Vmel>/Ltbp4<Gt(U3Cre)1Vmel> PMID:25713297; Ltbp4<Gt(E301B04)Wrst>/Ltbp4<Gt(E301B04)Wrst> PMID:25713297

Further genes annotated to more specific terms (275):
Sftpc, Edn2, S1pr3, Robo1, Ndst1, Kdm6b, Anp32b, Apoe, Lipa, Dppa4, Cav2, Lrp4, Gcn1, Emb, Gad1, Pthlh, Abcg1, Wwtr1, Nr3c1, Trps1, Irx1, Morf4l1, Ror1, Crb3, Pax3,
Dock1, Cby1, Snx5, Zmynd10, Fstl1, Fut8, Dpp4, Hck, Dusp1, Ssr3, Pla2g15, Dkc1, Oga, Bmpr2, Vegfa, Esr2, Prdx6, Srsf5, Timp3, Wt1, Polb, Fbxw8, Abca3, Hoxa5, Adgrf5,
Sp6, Fbln1, Nmnat2, Adamts18, Pcnt, Fgfr2, Hyal3, Lpcat1, Th, Igf1r, Syne1, Clic5, Ace2, Adamts2, Bmper, Tmem38b, Tomm5, Pth1r, Slc12a5, Cftr, Dspp, Lyz2, Rcn3, Kmt5b, Agrn,
Egfr, Vamp5, Lhx4, Csf2, Cux1, Col27a1, Ptges3, Chd2, Slc27a4, Cdk10, Trip11, Nos3, Mex3c, Smpd1, Fbn1, Lrrk2, Prop1, Tgfb2, Aff4, Mnx1, Hsd11b1, Npc1, Hells, Sc5d, Upk1a,
Bpnt2, Foxf1, Hikeshi, Lmnb1, Gli2, Clec1b, Psen2, Kl, Gskip, Hoxc, Meg3, Plxnd1, bd, Tns3, Tab1, Efemp2, Pdgfra, Kif5a, Mapk6, Hbegf, Fbln5, Tgfb3, G3bp1, Eln, Rspo2,
Man1a2, Csf2rb, Plagl1, Hs6st1, Mmp14, Fubp1, Cav1, Slc32a1, Lrp2, Rab38, Hat1, 1700016L21Rik, Borcs5, Sftpd, Lpl, Spag17, Loxl1, Loxl3, Itga8, Msn, Hmgb1, Fbxw7, Flna, Ctcf, Xrcc2,
Csf2ra, Abca12, Pecam1, Ecel1, Pkdcc, Itgb6, Lyst, Ptger4, Glce, Hps1, Crhr1, Mus81, Pdgfa, Epas1, Foxc2, Dhcr7, Igf1, Ctsk, Ap3b1, Adra2b, Socs1, Celsr3, Slit3, Grb10, Rassf9,
Tie1, Npc2, Smpd3, Serpina1, Dbnl, Golga2, Sftpa1, Tmtc3, Hmgn5, Madd, Nfib, Atp23, Dph1, Sgpl1, Pdpn, Cmklr1, Sp3, Neurod1, Hspa5, Cyld, Hey2, Copa, Dmrt2, Tlr4, Grin1,
Slc5a3, Ror2, Phf14, Lfng, Gak, Cxcr4, Fendrr, Cebpg, Npas3, Cited2, Nkx2-1, Hnrnpa3, Cic, Spta1, Mfap4, Ezh2, Szt1, Il36g, dde, Hhip, Mrap, Nisch, Tshz3, Wnt7b, Syk,
Ctsa, Tcf21, Nabp2, Mapk8ip3, Mymx, Bloc1s6, Pald1, Atg101, Trex1, Selenon, Ccn2, Foxp2, Nos2, Inpp5d, cab, Cyp1a2, Col2a1, Errfi1, Tom1l2, Hif3a, Nedd4l, Mcrip1, Atp7a, Abca1, Raf1,
Lamp3, Psen1, Crh, Lox, Sftpb, Asah1, Dok7, Cebpa, Slc2a10, Slc35c1, Ahr, Fam20a, Zswim8, Kdm6a, Rc3h1, Gprasp3, Crebbp, Rgn, Atxn1l, Grem1, Hopx, Stac3, Kcnq2, Bid, Gyg1

Phenotype: abnormal pulmonary alveolar system morphology
any structural anomaly of the portion of the lung comprised of the pulmonary acinus and the alveolar parenchyma
Identifier: MP:0010899
Parent terms: is a abnormal lung morphology
Child terms with annotated genes: abnormal pulmonary alveolar parenchyma morphology (77); abnormal pulmonary acinus morphology (277)
